Organism: Homo sapiens
Source: Harmonizome dataset PFOCR Pathway Figure Associations 2024
Set type: pathway
Association: protein-pathway associations extracted from figures in published literature
Measurement: association by literature curation

Genes (7):
BDNF, CAT, GNE, MYD88, NQO1, TLR4, TNF

Gene set: PMC10779236__F4
Main molecular mechanisms regulated by sialic acid (Pathway Figure Optical Character Recognition, )
Study: PMC10779236
Link: https://pfocr.wikipathways.org/figures/PMC10779236__F4.html
